Organism: Homo sapiens
Source: Orphanet rare diseases and associated genes

Associated genes (1):
- RAB27A (RAB27A, member RAS oncogene family): disease-causing germline mutation(s)

Disease: Griscelli syndrome type 2
A rare subtype of Griscelli syndrome characterized by pigmentary dilution in skin and hair with irregular clumps of pigment in hair shafts resulting in silvery hair, in association with increased susceptibility to recurrent infections and immunological abnormalities, in particular impairment of T-cell and natural killer cytotoxic activity eventually leading to hemophagocytic lymphohistiocytosis. Patients may present neurological manifestations related to infiltration of the central nervous system in the context of the hemophagocytic syndrome. The disease is mostly fatal in the first decade of life.
Identifier: ORPHA:79477
Parent terms: is a Griscelli syndrome; is a Genetic immune deficiency with skin involvement; is a Primary hemophagocytic lymphohistiocytosis with hypopigmentation; is a Immune deficiency with skin involvement
